axonemal central apparatus (GO:1990716)
Homo sapiens, miEAA, GO Annotations indirect mature

microRNAs (32):
hsa-miR-6127, hsa-miR-6797-5p, hsa-miR-6883-5p, hsa-miR-4713-5p, hsa-miR-1224-3p, hsa-miR-6507-3p, hsa-miR-423-5p, hsa-miR-6133, hsa-miR-4728-5p, hsa-miR-4691-5p, hsa-miR-3662, hsa-miR-4739, hsa-miR-3184-5p, hsa-miR-2116-3p, hsa-miR-6792-3p, hsa-miR-1249-5p, hsa-miR-651-3p, hsa-miR-6828-5p, hsa-miR-4756-5p, hsa-miR-1260a, hsa-miR-1321, hsa-miR-1260b, hsa-miR-149-3p, hsa-miR-6130, hsa-miR-532-3p,
hsa-miR-4510, hsa-miR-150-5p, hsa-miR-151a-5p, hsa-miR-6129, hsa-miR-151b, hsa-miR-6785-5p, hsa-miR-4779
